# LEUCOVORIN CALCIUM

Organism: Homo sapiens
Source: DGIdb

Targets (37):
- PDGFRB (platelet derived growth factor receptor beta): PharmGKB
- RALBP1 (ralA binding protein 1): PharmGKB
- ATM (ATM serine/threonine kinase): JAX-CKB
- UMPS (uridine monophosphate synthetase): PharmGKB
- ABCG1 (ATP binding cassette subfamily G member 1): PharmGKB
- DPYD (dihydropyrimidine dehydrogenase): CIViC, NCI
- TYMS (thymidylate synthetase): TEND, TdgClinicalTrial
- SLC46A1 (solute carrier family 46 member 1): GuideToPharmacology
- ABCC2 (ATP binding cassette subfamily C member 2): PharmGKB
- ABCC5 (ATP binding cassette subfamily C member 5): PharmGKB
- NOS3 (nitric oxide synthase 3): PharmGKB
- CSPG4 (chondroitin sulfate proteoglycan 4): PharmGKB
- NRAS (NRAS proto-oncogene, GTPase): JAX-CKB
- ABCG2 (ATP binding cassette subfamily G member 2 (JR blood group)): PharmGKB
- MSH6 (mutS homolog 6): PharmGKB
- FGFR2 (fibroblast growth factor receptor 2): JAX-CKB
- MTRR (5-methyltetrahydrofolate-homocysteine methyltransferase reductase): PharmGKB
- SLC19A1 (solute carrier family 19 member 1): DTC, PharmGKB
- KLC1 (kinesin light chain 1): PharmGKB
- PIK3CA (phosphatidylinositol-4,5-bisphosphate 3-kinase catalytic subunit alpha): JAX-CKB
- EPCAM (epithelial cell adhesion molecule): NCI
- RGS5 (regulator of G protein signaling 5): PharmGKB
- PTEN (phosphatase and tensin homolog): JAX-CKB
- ABCC1 (ATP binding cassette subfamily C member 1 (ABCC1 blood group)): PharmGKB
- FASTKD3 (FASTK mitochondrial RNA regulator 3): PharmGKB
- SELE (selectin E): PharmGKB
- GATA3 (GATA binding protein 3): PharmGKB
- BRAF (B-Raf proto-oncogene, serine/threonine kinase): JAX-CKB
- BAX (BCL2 associated X, apoptosis regulator): NCI
- XRCC3 (X-ray repair cross complementing 3): PharmGKB
- RUNX3 (RUNX family transcription factor 3): NCI
- ABCC4 (ATP binding cassette subfamily C member 4 (PEL blood group)): NCI
- EGFR (epidermal growth factor receptor): PharmGKB
- DHFR (dihydrofolate reductase): TTD
- KRAS (KRas proto-oncogene, GTPase): CIViC
- MAP2K1 (mitogen-activated protein kinase kinase 1): JAX-CKB
- SHMT1 (serine hydroxymethyltransferase 1): PharmGKB
